GO term: sulfur compound metabolic process
Species: Caenorhabditis elegans
Database: Gene Ontology annotations
Description: The chemical reactions and pathways involving the nonmetallic element sulfur or compounds that contain sulfur, such as the amino acids methionine and cysteine or the tripeptide glutathione.
Identifier: GO:0006790
Synonyms: sulfur metabolism; sulphur metabolic process; sulphur metabolism
Parent terms: is a metabolic process
Child terms with annotated genes: sulfur amino acid metabolic process (27); sulfate assimilation (1); acyl-CoA metabolic process (38); glutathione metabolic process (71); lipoate metabolic process (1); coenzyme A metabolic process (9); alkanesulfonate metabolic process (1); S-methylmethionine metabolic process (1); thiamine-containing compound metabolic process (1); sulfur compound biosynthetic process (46); sulfur compound catabolic process (14); S-adenosylmethionine metabolic process (24); 3'-phosphoadenosine 5'-phosphosulfate metabolic process (1); sulfation (1); hydrogen sulfide metabolic process (1)
Aspect: biological process
Evidence codes: IBA biological aspect of ancestor; IDA direct assay; IEA electronic annotation

Genes annotated directly (4):
- cdo-1 (Cysteine dioxygenase 1): involved in, IEA
- dcs-1 (5'-(N(7)-methyl 5'-triphosphoguanosine)-;m7GpppX diphosphatase): involved in, IDA PMID:19896942
- ssu-1 (Sulfotransferase ssu-1): involved in, IDA PMID:16567400; IDA PMID:16973616
- suox-1 (Cytochrome b5 heme-binding domain-containing protein;sulfite oxidase): involved in, IBA; IEA

Further genes annotated to more specific terms (163):
ndx-3, H14N18.4, dlat-2, gsto-2, T28F3.5, gst-15, C17C3.1, cbs-1, T25D3.3, sams-5, mce-1, Y53G8B.1, K05B2.4, gst-40, F32D8.13, sams-4, gst-8, pod-2, cysl-2, F56A4.3, gst-22, M01E11.1, gstk-2, acly-1, gst-3,
T05G5.5, F13B12.4, Y48B6A.13, Y97E10AR.2, gst-43, anmt-3, F58H1.3, cth-1, dot-1.2, atf-4, anmt-2, gst-17, gst-33, ethe-1, gst-32, T07E3.3, gst-1, Y65B4A.8, trmt-10A, F42F12.4, gst-13, F59A7.7, suca-1, Y71H2AM.6, gst-29,
W10C8.4, C37H5.13, ZC373.5, pnk-1, gst-41, F54D5.7, gsr-1, dot-1.4, ppcd-1, mtrr-1, F57F4.1, gst-25, cysl-3, acs-17, gst-12, mmcm-1, cyts-1, gst-23, dlat-1, mlcd-1, lias-1, gsto-1, Y45G12C.3, sams-3, T05E7.1,
cbl-1, nhr-114, mthf-1, gst-37, dot-1.5, acs-19, cblc-1, cysl-1, cth-2, gst-26, gst-10, gst-35, trmt-10C.1, gst-28, Y7A9A.1, B0228.7, pdha-1, pdhb-1, gss-1, gstk-1, daf-22, gsto-3, ndx-8, C37A5.7, metr-1,
gst-27, T13G4.4, C31H5.6, gst-34, cysl-4, gst-44, sucg-1, gcs-1, gclm-1, F56A4.4, gst-5, gst-42, icmt-1, gst-14, gst-9, gst-31, T19H12.6, hmgr-1, F22F7.7, gst-20, pnk-4, pps-1, fitm-2, gst-38, gst-16,
C01G10.9, T01D1.4, gst-18, T03D8.6, gst-30, gst-2, acs-4, dot-1.3, C17C3.3, F55A11.6, sams-1, fard-1, mvk-1, C53D5.5, tpk-1, gst-11, gst-7, gst-19, Y87G2A.2, C02D5.4, gst-4, gst-39, W03D8.8, T22B7.7, dhs-28,
hmgs-1, Y38F2AR.12, T07D3.9, ahcy-1, D2021.4, gst-21, gst-6, gst-36, F25E2.3, K07E1.1, gst-24, acly-2, cbs-2
